# WP690 Polyol pathway

Organism: Homo sapiens
Source: miEAA, miRWalk Pathways mature

microRNAs (10):
hsa-miR-10a-5p, hsa-miR-1226-3p, hsa-miR-124-3p, hsa-miR-26b-5p, hsa-miR-342-5p, hsa-miR-34a-5p, hsa-miR-375-3p, hsa-miR-378a-3p, hsa-miR-484, hsa-miR-98-5p
